Organism: Homo sapiens
Source: Gene Ontology annotations
Aspect: biological process
Evidence codes: IBA biological aspect of ancestor; IDA direct assay; IEA electronic annotation

Genes annotated directly (2):
- GAS2L1 (growth arrest specific 2 like 1): involved in, IDA PMID:24706950; IBA; IEA
- GAS2L2 (growth arrest specific 2 like 2): involved in, IDA PMID:24706950; IBA; IEA

Further genes annotated to more specific terms (1):
ABL1

GO term: protein localization to microtubule plus-end
A process in which a protein is transported to, or maintained in, a location at a microtubule plus-end.
Identifier: GO:1904825
Synonyms: protein localisation to microtubule plus-end
Parent terms: is a protein localization to microtubule end
Child terms with annotated genes: protein localization to cytoplasmic microtubule plus-end (1)
